# Endothelial cell:Embryoid Body

Organism: Homo sapiens
Source: Enrichr library CellMarker Augmented 2021
Set type: marker genes of a cell type
Resource: http://biocc.hrbmu.edu.cn/CellMarker/

Genes (99):
- ADGRF5 (adhesion G protein-coupled receptor F5)
- FABP4 (fatty acid binding protein 4)
- GNG11 (G protein subunit gamma 11)
- FAM162B (family with sequence similarity 162 member B)
- SOX17 (SRY-box transcription factor 17)
- PEAR1 (platelet endothelial aggregation receptor 1)
- TEK (TEK receptor tyrosine kinase)
- FBN1 (fibrillin 1)
- EDNRB (endothelin receptor type B)
- APLNR (apelin receptor)
- ADGRL4 (adhesion G protein-coupled receptor L4)
- COL4A1 (collagen type IV alpha 1 chain)
- SRPX (sushi repeat containing protein X-linked)
- EFEMP1 (EGF-like fibulin extracellular matrix protein 1)
- CLEC14A (C-type lectin domain containing 14A)
- ROBO4 (roundabout guidance receptor 4)
- CDH11 (cadherin 11)
- AFAP1L1 (actin filament associated protein 1 like 1)
- COL5A2 (collagen type V alpha 2 chain)
- HTRA1 (HtrA serine peptidase 1)
- ADAMTS9 (ADAM metallopeptidase with thrombospondin type 1 motif 9)
- BGN (biglycan)
- CCL14 (C-C motif chemokine ligand 14)
- MEDAG (mesenteric estrogen dependent adipogenesis)
- FGD5 (FYVE, RhoGEF and PH domain containing 5)
- MYL9 (myosin light chain 9)
- CD34 (CD34 molecule)
- LRRC32 (leucine rich repeat containing 32)
- GJA5 (gap junction protein alpha 5)
- RAMP3 (receptor activity modifying protein 3)
- TM4SF18 (transmembrane 4 L six family member 18)
- RSPO3 (R-spondin 3)
- RHOJ (ras homolog family member J)
- PDGFRA (platelet derived growth factor receptor alpha)
- NNMT (nicotinamide N-methyltransferase)
- LDB2 (LIM domain binding 2)
- ECSCR (endothelial cell surface expressed chemotaxis and apoptosis regulator)
- RGS5 (regulator of G protein signaling 5)
- ARHGEF15 (Rho guanine nucleotide exchange factor 15)
- EDNRA (endothelin receptor type A)
- GJA1 (gap junction protein alpha 1)
- TMEM47 (transmembrane protein 47)
- DAB2 (DAB adaptor protein 2)
- CAV1 (caveolin 1)
- VCAM1 (vascular cell adhesion molecule 1)
- RASL12 (RAS like family 12)
- LAMA2 (laminin subunit alpha 2)
- COL4A2 (collagen type IV alpha 2 chain)
- COL3A1 (collagen type III alpha 1 chain)
- SELE (selectin E)
- NPR1 (natriuretic peptide receptor 1)
- RAMP2 (receptor activity modifying protein 2)
- EMCN (endomucin)
- POSTN (periostin)
- VWF (von Willebrand factor)
- PLVAP (plasmalemma vesicle associated protein)
- PTPRB (protein tyrosine phosphatase receptor type B)
- PLSCR4 (phospholipid scramblase 4)
- LYVE1 (lymphatic vessel endothelial hyaluronan receptor 1)
- MYCT1 (MYC target 1)
- KDR (kinase insert domain receptor)
- ANGPTL2 (angiopoietin like 2)
- BCL6B (BCL6B transcription repressor)
- ACVRL1 (activin A receptor like type 1)
- HTRA3 (HtrA serine peptidase 3)
- CLDN5 (claudin 5)
- OLFML3 (olfactomedin like 3)
- ERG (ETS transcription factor ERG)
- CDH5 (cadherin 5)
- NID1 (nidogen 1)
- ADAMTSL1 (ADAMTS like 1)
- COL1A2 (collagen type I alpha 2 chain)
- FLT1 (fms related receptor tyrosine kinase 1)
- PRKG1 (protein kinase cGMP-dependent 1)
- FAT4 (FAT atypical cadherin 4)
- LAMA4 (laminin subunit alpha 4)
- AQP1 (aquaporin 1 (Colton blood group))
- FBXL7 (F-box and leucine rich repeat protein 7)
- CYYR1 (cysteine and tyrosine rich 1)
- IGFBP7 (insulin like growth factor binding protein 7)
- MEOX2 (mesenchyme homeobox 2)
- TIE1 (tyrosine kinase with immunoglobulin like and EGF like domains 1)
- TMEM100 (transmembrane protein 100)
- ISLR (immunoglobulin superfamily containing leucine rich repeat)
- CXCL12 (C-X-C motif chemokine ligand 12)
- SHROOM4 (shroom family member 4)
- MMRN2 (multimerin 2)
- GJA4 (gap junction protein alpha 4)
- SPARC (secreted protein acidic and cysteine rich)
- DKK3 (dickkopf Wnt signaling pathway inhibitor 3)
- MMP2 (matrix metallopeptidase 2)
- LUM (lumican)
- FSTL1 (follistatin like 1)
- PCDH18 (protocadherin 18)
- TDRD10 (tudor domain containing 10)
- FMOD (fibromodulin)
- CALD1 (caldesmon 1)
- PDGFRB (platelet derived growth factor receptor beta)
- C1QTNF5 (C1q and TNF related 5)
